Organism: Homo sapiens
Source: miEAA, GO Annotations indirect mature

microRNAs (1):
- hsa-miR-335-5p

microRNA set: alpha,alpha-trehalase activity (GO:0004555)
